Set: Sema4D mediated inhibition of cell attachment and migration
Species: Homo sapiens
Database: Harmonizome dataset Reactome Pathways 2024
Link: https://reactome.org/PathwayBrowser/#/R-HSA-416550
Set type: pathway
Association: protein-pathway associations from curated pathways
Measurement: association by literature curation

Genes (8):
SEMA4D, RAC1, RND1, RRAS, PLXNB1, ARHGAP35, MET, RHOA
